Transcription factor: Hr39 (Hormone receptor-like in 39)
Species: Drosophila melanogaster
Database: TFLink, small- and large-scale evidence

Targets (174):
CG10962, Drat, Vha100-2, Zip102B, CG14478, CG6511, SMC6, bcd, CG1635, CG42544, CG13390-RA, sp3, pre-mod(mdg4)-AE, Fer2LCH, RanGAP, elav, CG32115, gw, CG8079, CG34126-RB, sol, Ugalt, CG42268, CG32772, brk,
CG4101, Fer1HCH, Hmu-RA, pk, Tcs5, Fum1, MRP, CG13631, CG31998, CG42775-RA, mbc-RA, eIF6, aru-RA, CG3552, Dp1, imd, CG6204, Pih1D1, mRpL41, lt, Hsp27, eIF2Bbeta, pre-mod(mdg4)-X, lov, CG5757,
CG18428, Su(P), Dnz1, CG18480-RA, pre-mod(mdg4)-C, Sk2, mthl5, chif, peng, ng2, CG13390, Nek2, Unr, CG12099, ire-1-RC, Gprk2, gro, CG17834, CG31998-RA, CG12316, CG34126, CG10584, CG12828-RA, PAN3, pre-mod(mdg4)-U,
SrpRbeta, PIG-F, ph-p, Dus3, meso18E, L, CAH3, Dpit47, Kap-alpha3, CG17121, pre-mod(mdg4)-V, PNPase, CG4496, MED26, CG33116, RpS3A, dnc, ng1, l(2)k01209, ND-ASHI, rdgC, CG43171, chas, CG7220, CHMP2B,
prage, stumps, aru, Atg18a, CG9147, CG18480, mRpL23, CG43178, pre-mod(mdg4)-AD, pre-mod(mdg4)-E, Hs2st, REPTOR, Ldh, Crk, CG12338-RA, Smyd3, Shc, Fer1HCH-RB, Osi17, Sin-RC, shn-RC, Son, pre-mod(mdg4)-W, CG9399, CG1607,
for, twz, bun, CG4020, CG10355, Polr2F, Nup98-96, CG14448, Fbw5, CG8892, Asator, CG8036, Ptpmeg2, so, Pex10, Fkbp14, Hmu, CG3788, ftz, CG17294, mbc, shn, ERR, Mtl, kay,
CG18428-RA, Hakai, ATPsyngamma, CG3437, eIF4EHP, CG14892, Polr3E, CG5611, Ire1, scaf, Daao1, pre-mod(mdg4)-Y, HmgZ, CG12828, cnk, Ir11a, SH3PX1, CG32022, Gapdh2, pre-mod(mdg4)-AB, Rnf11, Top1, Lon, bigmax
